hypogonadism
Homo sapiens, Enrichr library OMIM Expanded

Set type: genes associated with a disease
Resource: http://www.omim.org/downloads

Genes (90):
- PIK3R1 (phosphoinositide-3-kinase regulatory subunit 1)
- PPARA (peroxisome proliferator activated receptor alpha)
- CRHR1 (corticotropin releasing hormone receptor 1)
- CDX2 (caudal type homeobox 2)
- RELA (RELA proto-oncogene, NF-kB subunit)
- ARNT (aryl hydrocarbon receptor nuclear translocator)
- GNAI2 (G protein subunit alpha i2)
- LHB (luteinizing hormone subunit beta)
- OPRD1 (opioid receptor delta 1)
- HNF1A (HNF1 homeobox A)
- MEN1 (menin 1)
- CTNNB1 (catenin beta 1)
- HMGA2 (high mobility group AT-hook 2)
- PLAG1 (PLAG1 zinc finger)
- LEP (leptin)
- JAK1 (Janus kinase 1)
- TFAP2A (transcription factor AP-2 alpha)
- LEPR (leptin receptor)
- CGA (glycoprotein hormones, alpha polypeptide)
- STAT3 (signal transducer and activator of transcription 3)
- NR0B1 (nuclear receptor subfamily 0 group B member 1)
- FOS (Fos proto-oncogene, AP-1 transcription factor subunit)
- GNRH1 (gonadotropin releasing hormone 1)
- NR2F1 (nuclear receptor subfamily 2 group F member 1)
- ADCY1 (adenylate cyclase 1)
- HDAC2 (histone deacetylase 2)
- IQGAP1 (IQ motif containing GTPase activating protein 1)
- GTF2B (general transcription factor IIB)
- DRD2 (dopamine receptor D2)
- NCOR2 (nuclear receptor corepressor 2)
- PTK2 (protein tyrosine kinase 2)
- FGFR1 (fibroblast growth factor receptor 1)
- PPP2CA (protein phosphatase 2 catalytic subunit alpha)
- PTPN13 (protein tyrosine phosphatase non-receptor type 13)
- PRKACA (protein kinase cAMP-activated catalytic subunit alpha)
- PTGIR (prostaglandin I2 receptor)
- AXIN2 (axin 2)
- HNF1B (HNF1 homeobox B)
- BUB1 (BUB1 mitotic checkpoint serine/threonine kinase)
- FUS (FUS DNA/RNA binding protein)
- DRD1 (dopamine receptor D1)
- AIP (AHR interacting HSP90 co-chaperone)
- RGS18 (regulator of G protein signaling 18)
- NFKB1 (nuclear factor kappa B subunit 1)
- EGFR (epidermal growth factor receptor)
- CAV1 (caveolin 1)
- GNRHR (gonadotropin releasing hormone receptor)
- CXCR2 (C-X-C motif chemokine receptor 2)
- HNF4A (hepatocyte nuclear factor 4 alpha)
- IGF1R (insulin like growth factor 1 receptor)
- CREB1 (cAMP responsive element binding protein 1)
- AKAP13 (A-kinase anchoring protein 13)
- CAV3 (caveolin 3)
- CSNK2A2 (casein kinase 2 alpha 2)
- CEBPA (CCAAT enhancer binding protein alpha)
- APC (APC regulator of Wnt signaling pathway)
- ARHGEF4 (Rho guanine nucleotide exchange factor 4)
- TAC3 (tachykinin precursor 3)
- TACR3 (tachykinin receptor 3)
- LHCGR (luteinizing hormone/choriogonadotropin receptor)
- PTPRU (protein tyrosine phosphatase receptor type U)
- CREBBP (CREB binding lysine acetyltransferase)
- ADORA2A (adenosine A2a receptor)
- KISS1R (KISS1 receptor)
- AHR (aryl hydrocarbon receptor)
- POU2F1 (POU class 2 homeobox 1)
- ADRB2 (adrenoceptor beta 2)
- ADCY2 (adenylate cyclase 2)
- GNAQ (G protein subunit alpha q)
- ADCY5 (adenylate cyclase 5)
- CDK1 (cyclin dependent kinase 1)
- VIPR1 (vasoactive intestinal peptide receptor 1)
- PTPRK (protein tyrosine phosphatase receptor type K)
- GNAS (GNAS complex locus)
- SLC29A3 (solute carrier family 29 member 3)
- SMAD1 (SMAD family member 1)
- HSP90AA1 (heat shock protein 90 alpha family class A member 1)
- KPNA2 (karyopherin subunit alpha 2)
- NHERF1 (NHERF family PDZ scaffold protein 1)
- CCND1 (cyclin D1)
- NSMF (NMDA receptor synaptonuclear signaling and neuronal migration factor)
- CSNK2A1 (casein kinase 2 alpha 1)
- JAK2 (Janus kinase 2)
- CTBP1 (C-terminal binding protein 1)
- TSHB (thyroid stimulating hormone subunit beta)
- EP300 (EP300 lysine acetyltransferase)
- THRA (thyroid hormone receptor alpha)
- TSHR (thyroid stimulating hormone receptor)
- GIPC1 (GIPC PDZ domain containing family member 1)
- PROK2 (prokineticin 2)
